Organism: Homo sapiens
Source: miEAA, miRPathDB GO Biological process mature

microRNAs (1):
- hsa-miR-15b-5p

microRNA set: vesicle uncoating
